GAF domain binding
Mus musculus, Gene Ontology annotations

Binding to a GAF protein domain.

Identifier: GO:0036004
Parent terms: is a protein domain specific binding
Aspect: molecular function
Evidence codes: IDA direct assay; IEA electronic annotation; ISO sequence orthology

Genes annotated directly (2):
- Aip (aryl-hydrocarbon receptor-interacting protein): enables, IEA; ISO
- Pde2a (phosphodiesterase 2A, cGMP-stimulated): enables, IDA PMID:12271124
